Gene list: PMC3913210 F1
Species: Homo sapiens
Database: Enrichr library PFOCR Pathways 2023
Study: PMC3913210
Set type: genes read from a pathway figure of a published paper
Resource: https://pfocr.wikipathways.org/

Genes (9):
CDON, GPR161, PTCH1, SUFU, SMO, EVC, KIF7, BOC, GLI1
